# anteroventral part of alar thalamus

Organism: Mus musculus
Source: Enrichr library Allen Brain Atlas
Set type: genes expressed above or below the brain average in a brain structure
Resource: http://www.brain-map.org/

Up-regulated or higher (301):
Abhd12b, Abhd16b, Acsl3, Adamts15, Adamts19, Adarb1, Adarb2, Adcy10, Adgra1, Adgrf5, Adra2b, Afap1, Agfg1, AIM1, AKR1C4, Amn, Amotl1, Ankrd34c, Arhgap29, Arhgap6, Arsj, Atad5, Atp11c, Atpaf1, Avpi1,
Axin2, B4galt5, Bmper, Bnip2, Btbd16, C2ORF88, C9ORF142, Cachd1, Cacna1c, Cacnb2, Camk1d, Camsap1, Cavin4, Cbln2, Cbln4, Ccdc136, Ccdc60, Ccdc7a, Cdc25c, Cdyl, Cemip2, Ces5a, Chrna4, Chrnb2, Chst3,
Chst8, Cldnd2, Clmn, Cnksr1, Cnksr3, Col15a1, Coro2a, Creg1, Csrp1, Ctif, Ctrc, Dcstamp, Ddah1, Ddhd1, Cit, Dipk1c, Dnaaf19, Dnajc13, Eml3, En1, Enah, Entrep1, Epha1, Ero1b, Extl3,
F2r, Fabp1, Fah, Fam161a, Fam20c, Far2, Fbxo48, Fem1c, Fgf16, Fhdc1, Fign, Flnb, Fras1, Frmd4a, Frmpd2, Fryl, Gabbr2, Gabra4, Gabrd, Galk2, Gc, Gbe1, Rgs16, Gdf11, Gdpd5,
Gjc1, Gk, Glipr2, Glra3, Gpr12, Gpr153, Gpr4, Grid2ip, Grm1, Gss, Gtf2ird1, Has2, Hcrt, Hmx3, Hrh3, Hsd17b1, Htra4, Hycc2, Iah1, Ifi35, Ift57, Il12a, Il27ra, Il9r, Inpp4b,
Iqck, Irag1, Irf6, Isl1, Itgae, Kcnc2, Kcnip4, Kcnj12, Kcnj2, KIAA1804, Klk10, Kntc1, Kremen2, L1cam, Lamp2, Lancl3, Nrl, Lcn8, Lef1, LHFP, Lhfpl2, Lig4, Lrrc36, Lrrtm1, Lrtm2,
Lss, Maob, Marco, Mex3c, Mical2, Mlycd, Mmp15, Mrgprd, Myh13, Nell1, Nkd1, Nt5dc3, Ntng1, Nup37, Nxph1, Oas2, Opn3, Or1j1, Or51b6, Or52i2, Or6a2, Osbpl3, Otp, Oxnad1, Pakap,
Pax6, Pcdh9, Pcdha1, Pcdhb3, Pdcd1, Pde7b, Pdp1, Phactr4, Pkp2, Plcb4, Plekha7, Plekha8, Plekhg1, Pmch, Ppard, Ppp2r5d, Ppp4r4, Prkcd, Prkch, Prkd1, Prr11, Pstpip1, Ptpn3, Ptpn4, Ptpn7,
Ptprj, Qrfpr, Rab37, Rab3c, Ramp3, Rasl11a, Rbms3, Rcan2, Retreg1, Rgs8, Rhou, Rims2, Rims3, Cck, Ripply2, Rnase9, Rnf220, Rora, Rorb, Rpgr, Rrad, Sack1e, Samd5, Sash1, Scube2,
Secisbp2l, Sema4g, Sema5a, Sema6a, Serpinb2, Sh3d19, Sh3kbp1, Shc1, Shd, Shisal1, Slc17a6, Slc22a15, Slc22a2, Slc25a37, Slc25a41, Slc29a1, SLC35E2B, Slc6a16, SLCO1B3, Slitrk6, Snx29, Socs6, Spock3, Sptlc2, Srgap1,
St3gal4, Sult1c2, Surf6, Syt9, Tafa4, Tbc1d14, Tcf7l2, Tdp1, Tecta, Tektl1, Tfcp2l1, Th, Themis, Tiprl, Tln2, Tlr9, Tm7sf2, Tmem163, Tmem236, Tmem41a, Tmprss3, Tnnt1, TP63, Tpd52l1, Tph1,
Trdmt1, Trit1, Trpc3, Tsga13, Tspan14, Tspan2, Ttc19, Ttll10, Unc5c, Vangl1, Vav3, Vgll1, Vsig8, Vwde, Wfdc5, Xylt2, Ybey, Ydjc, Zdhhc14, Zdhhc22, Zfhx3, Zfp14, Zfp423, Zfp804a, Zmat4,
Zscan21

Down-regulated or lower (300):
Ddit4l, Dennd3, Slamf7, Pde1c, H13, Hyls1, Col23a1, Tram2, Ptpru, Mctp1, Afdn, Akr1d1, Kdm5c, C1galt1, Degs2, Adam19, Pou2f3, Gucy2d, Lmnb2, Btk, Marchf4, Cdk5, Ca1, Prdm16, Ano9,
Garin5a, G6pc1, Ss18, Frem1, Ssbp2, Mmp11, Slc5a2, Rasgef1c, Commd2, Ctdspl, Ccdc83, Aurkc, Tmem44, CXORF23, Pygm, Tnfaip2, B2m, Sp110, Slc9a5, Tmem231, Mmp9, Ccl2, Sephs2, Dppa4, Chst4,
Prelp, Upk1b, Cep192, Sox5, Kcng1, Dip2c, Bcl10, Ly9, Hoxb13, Col5a1, Adamtsl5, Pigc, Mrpl11, Dpp3, Oxa1l, Pfkfb4, Mrgprx3-ps, Mpp4, Nagk, Crtam, Ctsz, C20ORF195, Rgs1, Nfil3, Abcg2,
Cflar, Rnf41, Cdc73, Rtl4, Sall3, Leo1, Cdkn2aip, Wfikkn1, Zfp64, Krt20, Tcof1, Trmt6, Irf1, Tbx15, Ttc38, Cimap1c, Apex2, Msh5, Tbl1x, Nat1, Nfam1, Wdhd1, Snx11, Cdkn1a, Mrpl24,
KIAA0101, TAS2R7, Gfus, Abhd2, Lhfpl1, Cyb5rl, Thbd, Fetub, Smurf2, Mlf1, S100a6, Bola1, Rpap1, HIST1H2BI, Cxcr2, Jam2, C1ORF115, Trmt9b, Nudt16, Odad3, B3gnt2, Meig1, Fcho2, Armcx3, Stk36,
Cfap65, Prkx, C8ORF58, Naf1, Ephx1, Ptrh2, Rpgrip1l, Msgn1, Cdx2, Actn4, Mcoln3, Bbs10, Pak6, TAS2R40, Zscan30, Tfap2b, C19ORF44, Celsr1, Ptgr1, Tmed1, Pcsk5, Rnps1, Zbp1, Zfp474, Tnfrsf11b,
ZNF362, Tbx3, Tatdn3, Zfp82, Hoxc13, Greb1l, Fhad1, Pgm2, Prlhr, Pip, Panx3, Tlr8, Aldh16a1, Slc15a3, Igbp1, Cdc42bpg, Gmip, Rhpn1, S100a10, Myorg, Rpp21, Klhdc8b, Ltbp2, Meox1, Sema3a,
Tor3a, Hspa14, Rsad2, Pgap3, Casp8, Rnase4, Galnt4, Lztfl1, Gpam, Zdhhc13, Ubl4a, C3, Neurl1a, Asb5, Pskh1, Gbp2, Gpr18, Ints7, Gemin5, Aldh1l2, Cox4i2, Nipa2, Elf3, Foxs1, Palmd,
Slc67a2, Fsip1, Pomc, Glod5, Il2rb, Coq4, Dnai2, Socs3, Lat2, Klf11, Ap1ar, CXORF66, Bmp3, Lrrc43, Cpt1a, Zfand5, Avpr2, Onecut2, Pim3, Birc5, Apoc2, Suox, Gcsh, Tmem37, Psmd12,
Retn, Mpeg1, Nxn, Slc5a7, Fundc1, Thap2, Prss38, Mdk, Pjvk, UGT2B28, C2cd4a, Bcr, Pgr, Shh, Hunk, Rhbdf2, Nufip1, Ibsp, Trpc5, Fgf6, Dnd1, Tmtc1, Fosl1, Cln8, Cacng1,
Layn, Emx1, Uggt2, Gcnt2, Ccn4, Dtna, CYP4F2, Rabl3, Atf3, Pard3b, Wdr46, Or6b1, Lrrc14b, Slc5a11, Pigf, Ccdc80, Adamts6, Alppl2, Lep, Xtbd1, Laptm4b, Ckap2l, AKR1C3, Sfrp1, Rab34,
Pdk4, C12ORF56, Mrgprg, Krt40, Rubcnl, Fastkd5, Rnf139, Aox1, Rps6ka2, Or1d2, Cripto, Irgc, Prdx6, Patl1, C9ORF9, Wdr27, Susd3, Bcl2a1a, Rnf38, Psapl1, P2rx2, Stk40, Cfap68, Agfg2, Rag2
